Organism: Homo sapiens
Source: HGNC gene groups

Members (6):
PPFIA1 PPFIA2 PPFIA3 PPFIA4 PPFIBP1 PPFIBP2

Gene group: PPFI scaffold protein family (PPFI)
References: PMID:9624153, PMID:12923177, PMID:17956329, PMID:26882029.
Identifier: HGNC group 3460
